Organism: Xenopus tropicalis
Source: Gene Ontology annotations
Aspect: biological process
Evidence codes: IBA biological aspect of ancestor; IEA electronic annotation

Genes annotated directly (2):
- dctd (dCMP deaminase): involved in, IBA
- tyms (thymidylate synthetase): acts upstream of or within, IEA | involved in, IBA

Further genes annotated to more specific terms (1):
- tk1 (thymidine kinase 1)

GO term: dTMP biosynthetic process
The chemical reactions and pathways resulting in the formation of dTMP, deoxyribosylthymine monophosphate (2'-deoxyribosylthymine 5'-phosphate).
Identifier: GO:0006231
Synonyms: dTMP anabolism; dTMP biosynthesis; dTMP formation; dTMP synthesis
Parent terms: is a pyrimidine deoxyribonucleoside monophosphate biosynthetic process; is a pyrimidine deoxyribonucleotide biosynthetic process; is a dTMP metabolic process
Child terms with annotated genes: dTMP salvage (1)
